# hsa-let-7e

Organism: Homo sapiens
Source: Harmonizome dataset TargetScan Predicted Conserved microRNA Targets
Set type: microRNA
Association: target gene-microRNA associations predicted using conserved miRNA seed sequences
Measurement: association by computational motif search

microRNA let-7e. microRNAs (miRNAs) are short (20-24 nt) non-coding RNAs that are involved in post-transcriptional regulation of gene expression in multicellular organisms by affecting both the stability and translation of mRNAs. miRNAs are transcribed by RNA polymerase II as part of capped and polyadenylated primary transcripts (pri-miRNAs) that can be either protein-coding or non-coding. The primary transcript is cleaved by the Drosha ribonuclease III enzyme to produce an approximately 70-nt stem-loop precursor miRNA (pre-miRNA), which is further cleaved by the cytoplasmic Dicer ribonuclease to generate the mature miRNA and antisense miRNA star (miRNA*) products. The mature miRNA is incorporated into a RNA-induced silencing complex (RISC), which recognizes target mRNAs through imperfect base pairing with the miRNA and most commonly results in translational inhibition or destabilization of the target mRNA. The RefSeq represents the predicted microRNA stem-loop. [provided by RefSeq, Sep 2009] (NCBI Entrez Gene Database, 406887)

Genes (1064):
DDI2, ERCC6, DNA2, FIGNL2, COIL, GNPTAB, LRIG3, LRIG2, MAP4K3, TRIM71, HAND1, ZNF341, TGFBR1, ACVR1C, THAP9, KHNYN, ZNF583, ZNF322, SLC35D2, MRS2, ARHGEF38, LIN28B, GDF6, CNTRL, C9orf40,
CPEB1, SRD5A3, APBB3, DORIP1, DVL3, C8orf58, ADAMTS8, PXT1, KCNJ11, HMGA2, MED8, BRF2, ZNF347, RPUSD3, THRSP, RAMAC, ADRB2, YOD1, MED28, FRAS1, DDX19A, DDX19B, CEMIP2, HIF1AN, GJC1,
SERF2, DPH3, CD200R1, MSR1, COL1A2, KCTD21, AHCTF1, UHRF2, CCNF, STX3, SNX6, CASP3, TGFBR3, POLR2D, TMEM234, SEMA4F, ZNF197, PLA2G3, RNF170, USP12, RRM2, IGSF1, MAPK6, CPA4, BRWD1,
SYNC, MAP3K1, ZFYVE26, SMIM3, LIPT2, XKR8, PALD1, ATPAF1, CCL7, SLC5A9, PLEKHG6, TRMT13, ACSL6, COL3A1, CDC34, AMT, ARHGAP28, NGF, NEK3, ACTR10, NAP1L1, CCNJ, GEMIN7, TTC31, GALNT1,
ZNF879, BEGAIN, UTRN, KLHDC8B, QARS, CCR7, LSM11, SFT2D3, DPP3, CDV3, TBKBP1, SCN11A, SCD, UFM1, USP38, TNFSF9, FBXL12, IGF2BP3, OLFM4, SMUG1, ZNF202, NPHP3, PLEKHG7, COL4A6, KLHL31,
FIGN, SLC25A18, CEP135, CLDN12, DLGAP4, GCNT4, IL13, PLXNC1, CLP1, PAG1, FZD4, PEX11B, TTLL4, PRMT2IP, PRTG, CYB561D1, FGD6, ARID3B, ABCC5, E2F5, SUB1, FAS, FRMD4B, PRPF38B, SLC60A1,
TAF9B, SEMA4C, PLEKHA8, SLC52A3, EDN1, ZNF473, PLXND1, POLL, CCDC71L, CLCN5, B3GNT1, SLC20A1, SLC30A6, NDST2, CTHRC1, WIPI2, SMARCAD1, TRANK1, SLC12A9, ZNF689, PDPR, ABCB9, RASGRP1, KLHL6, GNG5,
SLC66A1, IGF2BP2, SLC25A27, ST8SIA1, RSPO2, PIGA, HDX, MGAT4A, CLDN16, LINGO1, SYNCRIP, ZC3H3, GATM, WARS2, SIRAL2, PPT2, IRS2, CRCT1, ADAMTS15, PUDP, ESPL1, TXLNG, NHLRC3, GPCPD1, COL14A1,
XK, DMD, CPM, GALE, TP53, IQCB1, INTS2, LPGAT1, BACE2, LIPH, PPP1R15B, RNF20, DAGLA, ELP1, AURKB, RIOK3, OSMR, PRDM2, ZNF354A, BACH1, PTAFR, ZNF280B, RDX, ZSWIM5, DTX2,
PDE12, RANBP2, FASLG, IMPG2, TMPRSS2, BZW1, SYT7, NTN1, RUFY2, FGF11, IGDCC3, IGDCC4, GALC, ATP2A2, RNF5, ATP8B4, SMC1A, EIF4G2, GFOD1, DHX57, STK40, LORICRIN, GAS7, ZNF566, ANKRD49,
STEAP3, DNAJA2, HMGA1, NNT, NME6, NKAPD1, RBMS1, INTS6L, MASP1, ADRB3, BZW2, HTR1E, HOXD1, ATOSB, LIN28A, SLC10A7, FNDC3A, PARD6B, RFX6, ICOS, PARM1, NRAS, ZNF200, USP24, PARP8,
PGRMC1, ADRB1, OPA3, GRID2IP, KCTD17, CDH22, CEP120, ISLR, HIF3A, RUFY3, GXYLT1, LAMP2, SLC25A24, CDKN1A, TMEM143, MDM4, KATNAL1, KMT2D, GYG2, CHUK, SEMA4G, RGS6, SOWAHA, FBXO32, MXD1,
BIN3, MYO1F, TRIM41, TTLL6, GAN, ZBTB5, MICAL3, WDR37, LTN1, POTEM, AFF2, SLC22A23, NOL4L, RGS16, NUP98, VCF1, GLRX, USP32, CD86, RBM38, PBX1, LCORL, C3orf52, DPF2, GPR132,
TRABD, EEA1, STARD13, PLEKHH1, NKD1, NXT2, EDEM3, SWT1, DMP1, RIMOC1, RAB11FIP4, ACTA1, SLAMF6, GIPC1, TMEM65, PIK3IP1, CYP19A1, FNIP1, CCNY, EIF2S2, ARHGEF15, DNAJC1, OSBPL3, PLEKHO1, E2F6,
PLPP6, COL24A1, TGDS, MARS2, FAM135A, ABHD17C, GDPD1, PRSS22, PBX3, RTCA, XRN1, OPRM1, TARBP2, MYCN, ARL4D, SNX16, ATG4B, FAXC, AVEN, SLC5A6, PM20D2, STIMATE, ANKRA2, BTBD3, EFHD2,
ZNF784, AMER3, GALNT15, RBFOX2, ENTREP2, LGR4, SLC2A12, LBR, ANKRD28, GTF2I, ERGIC1, B3GAT3, SEC14L1, ZPLD1, SFMBT1, CANT1, CCL3, GPR156, SMAP2, SPRYD4, FOXP2, ZNF641, MAP4K4, ANKRD46, CTPS1,
S100A8, PLD5, DDN, SCYL3, USP6, KCTD16, AEN, RBFOX1, RDH10, DCUN1D3, NME4, NDST3, SLC16A14, SLC6A1, HABP4, TRHDE, ACER3, RAG1, EPHA4, SLC31A2, CYP46A1, KLHL23, SSH1, HIC2, PHOSPHO2-KLHL23,
ATXN7L2, GAREM1, DUSP1, YIPF1, RAB3GAP2, MEIS2, SLC38A9, CHSY3, GALNT2, SNAI3, CHD4, B3GNT7, SENP5, ELF4, WASL, CGNL1, THOC2, TMPPE, ERO1A, KATNBL1, PKIA, CPD, GOLT1B, ARL6IP6, RCN1,
PRKAA2, COL15A1, SENP2, CRBN, CACNG4, MFSD8, KCNQ4, BTBD9, SYT1, NIPAL4, LY75, GHR, TSPEAR, HBEGF, GRPEL2, SBNO1, ARK2C, AKAP6, GREB1, PPP2R2A, ADIPOR2, NID2, SLC4A4, PMAIP1, UHRF1,
IGF2BP1, NEFM, SESTD1, TSC22D2, COL4A2, NTRK3, PLCXD3, TAB2, NYNRIN, IGF1R, THBS1, DUSP4, BEND4, KLF9, IL6R, SNX1, GABRA6, PPARGC1B, SOX6, COL1A1, EEF2K, STARD3NL, HOXA9, ALKBH1, SLC6A15,
CMTM6, GPR26, CCDC141, UTP15, NIPA1, AASS, PAK1, SLF2, DLST, GK5, LMX1A, AGO4, RALB, FNDC3B, RNF7, SOX13, ADAMTS5, FARP1, UBXN4, SYT2, ACVR2A, SEC31B, ZFYVE16, ZNF710, MLLT10,
CAPN3, CPEB2, PHACTR2, NPEPL1, PDP2, KIFC2, CDC25A, EGLN2, ZNF644, STRBP, SNAP23, COL4A1, BCAP29, E2F2, MEX3A, IL6, ABCC10, TSPYL5, CDCA8, UBE2G2, POLR3D, GRK3, GPAT4, TIMM17B, CPED1,
RALGPS1, PTPRU, POGZ, IL10, ABL2, DCAF15, SLC16A9, SEMA3F, HELZ, TSC1, TET2, EZH1, LIMD2, SLC30A4, SLC25A4, USP44, SUCLG2, RTL9, STARD9, CERCAM, DNAAF9, PBX2, RNF44, ARHGEF7, PTPRO,
CHRD, POGLUT1, EOGT, DENND11, ACER2, EPHA3, CBX2, BCL2L1, OLR1, AGO1, TRPM6, GRIK2, MED6, SP8, ARRDC4, GNAT1, CEP20, SLC16A10, MBD2, STXBP5, TLNRD1, COL5A2, RNF38, RTKN, CNOT2,
POU2F2, ELOVL4, RICTOR, ENTPD7, ULK2, HDLBP, CLASP2, VPS26B, AKAP19, AKT2, COL4A5, ARL5A, SMARCC1, MTUS1, LIMK2, LOXL4, CAP1, ZNF697, CALN1, SH2B3, NLK, USP47, CEP85L, MOB4, PLD3,
HSPE1-MOB4, NRARP, RAB22A, AGO3, ANGPTL2, SDK1, CDK14, KREMEN1, ZCCHC3, GOLGA7, PRR18, YPEL2, TPP1, DYRK1A, TRMT1L, CTSC, P2RX1, SWSAP1, TMEM121B, HTR4, VASH2, UGGT1, GNAL, DCUN1D2, AFDN,
NEXMIF, DLC1, GPR137, MGA, SEC14L5, RORC, DYRK2, CPSF4, LCOR, SPINDOC, CD200, IKBKE, SLC46A3, IDH2, BTG2, MEIS3, BRD3, STAB2, CACFD1, IKZF2, ETNK2, MATCAP1, HAS2, ACVR1B, CCNJL,
SKIDA1, NAA30, CCND2, VSNL1, ITGB3, TMEM135, BRWD3, SULF2, FZD3, USP21, ADAMTS1, CRTAP, SLC31A1, CBX5, BTF3L4, LMLN, MEF2C, AP1S1, COL9A3, GDAP2, ARHGAP20, PALM3, NSD1, MMP11, TUSC2,
PCGF3, DSG3, INO80D, VAV3, PTAR1, SNN, FAM234B, MDFI, TMC7, LRFN4, ZNF512B, SYT11, TMOD2, RAB40C, POC1B-GALNT4, PSORS1C2, GALNT4, MAP3K2, SPEG, CACNA1I, PPARGC1A, ARID3A, SLC9A9, TBX5, SRGAP3,
RB1, CTNS, MAPK11, PAPPA, MYRIP, DZIP1, BLOC1S5, SLC37A4, TASOR, PNKD, CRB2, TMEM26, PANX2, STK24, YTHDF3, TIA1, CPEB3, CALM1, SLCO5A1, CTIF, NOVA1, PLAGL2, CERS2, SULF1, COL11A1,
ZKSCAN5, LRATD2, SBK1, STRN, FGF5, SEC24C, TMEM41A, VGLL3, PCDH19, APBA1, INPP5A, LOXL3, GOPC, ZNF24, RBMS2, PDGFB, MTDH, SOCS4, LDB3, SREK1, IRGQ, HOOK1, DAPK1, KCNC1, MYCL,
TRIB1, TRIB2, SMCR8, TXLNA, RRAGD, CASKIN1, STYX, STX17, DKK3, TMPO, DNAJB9, BSN, AMOT, ARMC8, TECPR2, ERCC4, AMMECR1L, NOS1, SREK1IP1, HECTD4, PACS2, LEPROTL1, NCOA3, ARPP19, MON2,
FAM43A, FBXL19, UNC5A, ATP7B, OTUB2, DCAF8, TET3, CEBPD, BCAT1, MFAP3L, GABPA, MARCHF9, MIB1, TSPAN2, NKIRAS2, ITGB8, PXDN, RNF8, RPS6KA3, ATF7, TNFRSF1B, GSG1L, CHST3, IGF1, ADAMTS14,
DENND6A, SH3RF3, CRY2, ZNF652, WNK3, ZNF275, TEAD3, SPATA2, ATG16L1, TTL, CDK6, SRGAP1, GAB2, UBFD1, RAB8B, RRP1B, LRRC10B, LBH, KCNC4, SIM2, IFNLR1, CCNT2, CEP164, ZNF81, TMED5,
SMAD2, INSR, CDC14B, KIF1B, PLXNA4, CHD7, CHD9, DUSP16, SYNJ2BP, NEMP1, RAB15, DUSP9, SLC45A4, MIEF1, SAMTOR, TNFAIP3, PTP4A2, CCND1, DUSP7, SLC7A14, PYGO2, SECISBP2L, MOSMO, CACNA1D, EPB41,
MLXIP, ZBTB10, FKBP10, RIMKLA, ITGA11, SPTBN4, CDC42SE1, SLC8A2, PLA2G15, TAOK1, FHIP2B, MTMR12, TRIOBP, C1GALT1, CPEB4, NRK, YAF2, A1CF, DOCK3, FREM2, MYCBP, PTPRD, L2HGDH, HK2, KLF8,
PRDM1, SLC30A7, BCL7A, PPTC7, NCOR1, LUC7L3, ATXN7L3, LRRC8B, USP20, CCDC93, NLN, SPCS3, MEGF11, WNT1, BLOC1S6, PHF8, SNX30, CBFA2T3, BAHD1, MTMR3, HS2ST1, HOXC11, NCOA1, CSRNP3, ZNF362,
LIMD1, RASL10B, PPP1R16B, TTC39C, CD276, EDA, NHLRC2, LRRC20, MTPN, MAPK9, SPIRE1, FOXP1, TSPAN18, FRS2, IPO9, SCN4B, ZNF516, PRRX1, NEDD4L, IGLON5, GABBR2, ZSWIM4, DNAL1, FBXO45, HIC1,
ZBTB39, MBTPS2, APC2, TRIM67, SCRT2, HCFC2, ASPNAT, ONECUT2, UCHL5, SCN5A, DICER1, DTX4, NUMBL, CUX1, PURB, SOST, SURF4, ETNK1, KIAA0930, DIPK2B, TEX261, PRR14L, MYO5B, RUNX1T1, KPNA4,
CASK, DPYSL3, ATG9A, NAPEPLD, KCMF1, HIPK2, ACVR2B, CBL, ELK4, PPARA, ATP2B4, SLC1A4, BNC2, CYTH3, APPBP2, C1orf21, RNMT, B3GAT1, ADCY9, SMIM13, ICMT, PHC3, BLTP3A, VANGL2, ZNF740,
ASPHD2, SLC4A7, PEG10, PGM2L1, CACNA1E, MNT, HLF, LDLRAD4, SCARA3, ALPK3, H2AZ2, CNOT6L, ZMAT3, POU2F1, MAPK1IP1L, ANKRD12, SAP30L, TOR1AIP2, CALU, CHIC1, KPNA1, ARFGEF3, PCYT1B, TMTC3, MOB3B,
FOXN3, TMEM178B, EGR3, GRIN3A, SAMD12, VCPIP1, DLGAP1, DCX, ATXN7L3B, MAP3K3, SGCD, PITPNM3, ATAD2B, GNS, KIAA1549, PRKAB2, ST3GAL1, SOCS7, UBN2, RIMS3, TOB2, XYLT1, NMNAT2, MGLL, OTUD3,
ANKFY1, AKAP5, SCUBE3, ANKRD52, ATXN1L, AP4E1, MEF2D, ZNF282, AAK1, KCTD10, ANKRD33B, KCNA6, BBX, MVB12B

Link: http://www.targetscan.org/cgi-bin/targetscan/vert_70/targetscan.cgi?mirg=hsa-let-7e
